Organism: Mus musculus
Source: miEAA, miRPathDB GO Biological process mature

microRNAs (6):
mmu-miR-135a-5p, mmu-miR-135b-5p, mmu-miR-1948-3p, mmu-miR-27a-5p, mmu-miR-466n-3p, mmu-miR-669m-3p

microRNA set: positive regulation of cell differentiation
